Disease: primary hypoalphalipoproteinemia 2
Species: Rattus norvegicus
Database: Rat Genome Database disease ontology annotations
Description: A hypolipoproteinemia that is characterized by dysfunctional apoA-I production, resulting in undetectable levels of apoA-I in serum and in markedly low levels of serum high density lipoprotein cholesterol, is generally an autosomal recessive disorder associated with extensive atherosclerosis, xanthomas, and corneal opacities, and that has material basis in homozygous, compound heterozygous, or heterozygous mutation in the APOA1 gene on chromosome 11q23.
Identifier: DOID:0080958
Synonyms: APOA1 Deficiency; APOA1-RELATED CONDITION; apolipoprotein A-I deficiency; CORNEAL CLOUDING DUE TO APOLIPOPROTEIN A-I DEFICIENCY; deficiency of apolipoprotein A-I
Parent terms: is a apolipoprotein C-III deficiency; is a Hypoalphalipoproteinemias
Evidence codes: ISO sequence orthology

Genes annotated directly (2):
- Abca1 (ATP binding cassette subfamily A member 1): ISO from ClinVar
- Apoa1 (apolipoprotein A1): ISO from OMIM; ISO from ClinVar PMID:21944998
